# ZBED9 (SCAN domain containing 3)

Organism: Homo sapiens
Source: ChEA3 tissue library, liver
Content: genes co-expressed with the factor in samples of this tissue

Co-expressed genes (300):
CSKMT, TAF1D, CTC1, CCAR1, SNHG32, EIF4A2, GNL3, RBMX, FSD2, UBAP2, ZNF75A, TMC5, NOP56, SETP5, NPM1P14, DKC1, CDC5L, RPL21, HES7, CCNL1, HINT3, ADCY9, NDUFS7, RPL23A, RP11-701H24.9,
COX7C, NOP58, RABGGTB, RANBP1, TMEM107, BLTP3A, C19orf48P, RPL17, RACK1, DDX39B, UST, SPPL2B, FCGR2A, PHB2, RPL3, ZMYM2, ZNF638, RP11-618P17.4, TRO, PCNX2, TRIM72, C19orf44, RPS2P45, CEP83, RP11-358L22.2,
ZNF688, CTD-2554C21.1, PPIL6, HNRNPA1P12, C12orf57, AC004386.4, RP11-43P5.1, HMGN1P14, CACNA1A, RP5-994D16.11, LLNLF-187D8.1, RPL32, KXD1, MYOG, MAGED4, EMC3-AS1, RNASEH2B, RP1-317E23.6, RP11-540D14.8, ADRB1, BCDIN3D, RP1-232L22__B.1, H4C2, EYA1, RP11-93O17.2,
CD3G, RP11-154D6.2, CDKL1, GBP1P1, WDR74, DCUN1D3, SYT14, PPM1N, MTHFD2P1, CELF5, FTH1P10, SENP2, SERAC1, WBP1, CSF2RA, UBTFL9, GPR85, DCLRE1C, ZNF66, LRRC37A, ALG14, DNAJB12, H4C16, EFR3B, RPGRIP1,
HAUS6P3, PDGFRL, RBM14-RBM4, FAM110D, NEK8, PCDHB1, GRIA4, GCM1, ZNF284, SNHG33, RP11-820K3.2, EEF1A1P2, RP11-112L18.1, USF1, ABCB5, FBXL17, UBTFL11, GDPGP1, RPS3AP46, TRIML2, C10orf62, ARHGAP44, CDC42SE1, DDX10P2, SIAE,
ZNF70, DNAJB5P1, OR7E148P, RP5-928E24.4, TOX4, MYO3B, TIAL1, ZNF333, RAD52, CTD-2062F14.2, UBQLN4P1, CNR2, PIGX, FTH1P11, KIF3B, FAM110B, ZNF652, ZNF268, UBE4B, SYCP3, TPI1P3, RP11-354K4.1, RP11-514O12.4, ELAVL3, CNKSR2,
MIMS1, RP11-290H9.2, MRPL37P1, AC003002.6, LMO3, RP11-451G4.2, RSRC1, GABBR2, FGF8, CBLIF, MAB21L1, PLAG1, EIF4A1, RNASEH1, RPS8, CPEB1, SCUBE1, SLC60A2P1, PARD6B, KIAA1210, LNP1, OR7E55P, RP11-435I10.5, RP11-146N23.1, SLC30A7,
GPATCH2, TRIM41, PDCD6IPP1, TIMM50, AAK1, SCRG1, NAMPTP1, RP11-113I24.1, RP11-350G24.2, SLU7, H3C6, AC091493.1, RP11-529H22.1, CYCSP35, GXYLT1P6, AC136616.1, PDSS1P1, ZDHHC15, RPL7AP64, MSX1, RP11-340I6.6, SUZ12P1, SLC25A48, DPP6, WNT3,
RP3-472M2.2, RP11-503N18.5, DBP, RPL14P1, RPL13, HTATSF1P1, SAMD13, RPL7P21, SLC26A4, KB-1592A4.16, HSPE1P27, CYP2T3P, NUTM2HP, ZNF280B, EMX2, PCDHB12, TTC16, GRM3, TNFSF13B, UBE2MP1, IL5RA, RP11-241J12.1, PGAM1P11, COG8, H2AC25,
ZNF100, NOP53, RP11-564A8.4, ATP5F1AP2, RIN2, CA15P2, GDAP2, H2BC6, FAM76A, HOATZ, RP11-344N17.6, TNFRSF13C, NXPE1, KCNJ13, CUL9, PMS2P2, RP5-1106H14.1, KLHL30, ANKRD13D, RHD, SHOX, CH17-270A2.2, RP11-346J10.3, FKBP4P2, DDX43P1,
CHTF8P1, RP11-451O18.1, SAP18P2, ATP1B3P1, RP11-347H15.2, EFCAB14P1, RP11-488C13.1, SLC25A38P1, HIGD1AP18, DOCK11P1, SEPHS1P4, ABC13-47656900H15.1, RIPPLY3, BRD7P2, SLC31A1P1, ACTG1P22, RTN3P1, AC126365.1, RP5-1121H13.1, FHP1, RBM17P1, ERHP1, RBMXL3, FAF2P1, H4C9,
RP11-308D16.1, RP11-185O21.1, SPHAR, AC005822.1, FASTKD4, CTD-2666L21.3, RP11-173G21.1, RP11-47G11.2, IL6STP1, MAPK6P4, RP11-584P21.4, AC090602.2, MTCYBP15, RP11-82K18.2, SFI1, ZZEF1, CHST5, SUMO2P6, FOXK1, RPS10P3, CCDC134, RP11-674I16.2, RP11-537I16.2, CTD-2006C1.13, RP11-708H21.1
